# Macrophage, Right ventricle

Organism: Homo sapiens
Source: CellMarker 2.0
Tissue: Right ventricle
Condition: normal

Marker genes (1):
- C1QC (complement C1q C chain): experiment (PMID 34363749)

Cell Ontology: CL:0000235
Papers: Selective loss of resident macrophage-derivedinsulin-like growth factor-1 abolishes adaptivecardiac growth to stress. Immunity 2021 (PMID 34363749)
